# TG(18:1(9Z)/22:2(13Z,16Z)/22:1(13Z))

Organism: Homo sapiens
Source: Harmonizome dataset HMDB Metabolites of Enzymes
Set type: metabolite
Association: protein-metabolite associations by manual literature curation
Measurement: association by literature curation

Genes (34):
- APOA1 (apolipoprotein A1)
- APOA4 (apolipoprotein A4)
- APOA5 (apolipoprotein A5)
- APOB (apolipoprotein B)
- APOC3 (apolipoprotein C3)
- APOE (apolipoprotein E)
- CD36 (CD36 molecule (CD36 blood group))
- CEL (carboxyl ester lipase)
- CES1 (carboxylesterase 1)
- CETP (cholesteryl ester transfer protein)
- CPT1A (carnitine palmitoyltransferase 1A)
- CPT1B (carnitine palmitoyltransferase 1B)
- CPT2 (carnitine palmitoyltransferase 2)
- DGAT1 (diacylglycerol O-acyltransferase 1)
- DGAT2 (diacylglycerol O-acyltransferase 2)
- LIPA (lipase A, lysosomal acid type)
- LIPC (lipase C, hepatic type)
- LIPE (lipase E, hormone sensitive type)
- LIPF (lipase F, gastric type)
- LIPG (lipase G, endothelial type)
- LPL (lipoprotein lipase)
- MGLL (monoglyceride lipase)
- MOGAT1 (monoacylglycerol O-acyltransferase 1)
- MOGAT2 (monoacylglycerol O-acyltransferase 2)
- MOGAT3 (monoacylglycerol O-acyltransferase 3)
- MTTP (microsomal triglyceride transfer protein)
- P4HB (prolyl 4-hydroxylase subunit beta)
- PLB1 (phospholipase B1)
- PNLIP (pancreatic lipase)
- PNLIPRP1 (pancreatic lipase related protein 1)
- PNLIPRP2 (pancreatic lipase related protein 2 (gene/pseudogene))
- PNPLA3 (patatin like domain 3, 1-acylglycerol-3-phosphate O-acyltransferase)
- PNPLA4 (patatin like domain 4, phospholipase and triacylglycerol lipase)
- SLC27A1 (solute carrier family 27 member 1)

Link: http://www.hmdb.ca/metabolites/HMDB50104
